Organism: Danio rerio
Source: FishEnrichr library GO Biological Process 2018
Set type: genes annotated to a Gene Ontology biological process

Genes (51):
ntrk3a, ntrk2b, fgfr3, adcyap1a, ntrk3b, kdr, tek, fgfr4, musk, gpr183a, ror2, sack1d, epha3, epha4l, insrb, bmp5, epha6, kdrl, ros1, epha8, cd44a, ntrk2a, ryk, kita, ccl44,
ccl36, epha4b, ror1, mertka, nf1b, igf1rb, ccl35, igf1ra, ccl19a, fgfr2, ltk, garem1, ccl34b, ccl39.6, epha4a, ccl19b, ccl38, insra, epha7, kitb, ek1, pdgfc, LOC101884623, adcyap1b, pdgfd,
nf1a

Gene set: regulation of ERK1 and ERK2 cascade (GO:0070372)
